Relations of Homo sapiens TLX2 in MSigDB transcription factor motif sets, through Pathway Commons

TLX2 controls expression of A2M; ABHD17B; AHNAK; ANK2; ANKRD28; APPBP2; ARHGAP6; ASCL3; ATP1A3; ATP8B4; BCOR; BDNF; BMP5; BMX; CA10; CACNA2D2; CADM1; CCDC140; CCDC6; CDC14A; CDH6; CDX2; CELA1; CHCHD7; CIDEB.
TLX2 controls expression of CLDN17; CNOT1; CTCF; DCDC1; DCX; DHX38; DNAJC7; DUSP14; DUSP2; DYNLL1; ELAVL2; ELAVL4; EMC9; EMX2; EOMES; ERG; ERLIN2; ESR1; ETV1; ETV6; EVX1; FAM53C; FEZF2; FN1; FOXD3.
TLX2 controls expression of GAP43; GATA4; GNAS; GNG4; GPC3; HAPLN1; HBP1; HNF1A; HOXA4; HOXC11; HOXC4; HOXC6; HOXD3; IL13RA1; IMMP2L; ING3; IP6K2; ISL1; ITGA3; JADE1; JADE2; JAML; KCND2; KLF12; KLF4.
TLX2 controls expression of KMT2E; LCE1F; LMO1; LMO3; LPAR4; LRRC8A; LTB4R2; MAP4; MAP4K4; MEIOB; MEPCE; MINDY2; MINK1; MMP14; MORF4L2; MOV10; NEUROD6; NKIRAS2; NOS1; NR2F1; NRAP; NRAS; NRXN1; NUFIP2; NUP153.
TLX2 controls expression of NXF1; OTX2; P2RY6; PAK1IP1; PAN2; PAX1; PAX3; PCDH9; PDZD2; PDZRN4; PEG3; PHF12; PHOX2B; PITPNM2; PKHD1; PLAG1; PLAGL1; PLXNC1; PPP1R16A; PPP4R3B; PRG4; PRKAB1; PRKACA; PTCH2; PTCHD4.
TLX2 controls expression of PTH2; PTK2B; PTPN4; RAB34; RAB35; RAB39A; RBM4; RFX3; RNF11; RNF186; RNF43; ROBO3; RPL4; RPP21; RPP25; RUNX1; SAV1; SDK2; SEMA5B; SEPTIN9; SESN3; SETD2; SH3BGRL2; SLAIN1; SLC1A7.
TLX2 controls expression of SLC24A4; SLC6A14; SNCAIP; SP7; SPIC; SPTLC2; SREK1; SSR1; SYNRG; TBR1; TFIP11; THRA; TNPO3; TRIM62; TRPV6; TUT1; TXNL4B; UBE2K; UBR5; USPL1; WNT11; WNT5A; ZCWPW1; ZIM2; ZNF532.
TLX2 has its expression controlled by AR; CEBPD; ESRRA; IRF7; JUN; NFE2; PAX4; RUNX1; SP1; STAT5A; STAT5B; TCF3; ZEB1.